Organism: Mus musculus
Source: miEAA, GO Annotations indirect mature

microRNAs (3):
- mmu-miR-409-5p
- mmu-miR-5098
- mmu-miR-129-5p

microRNA set: trophoblast cell migration (GO:0061450)
